AR ERM LD
Homo sapiens, Enrichr library Enrichr Users Contributed Lists 2020

Set type: gene lists contributed by users
Resource: https://maayanlab.cloud/Enrichr

Genes (10):
ACSL3, ELMOD2, FAM177A1, LSS, RAB5A, RAB7A, RDH10, SCCPDH, SQLE, USP33
